Organism: Homo sapiens
Source: miEAA, miRTarBase mature

microRNAs (54):
- hsa-miR-4524b-3p
- hsa-miR-194-3p
- hsa-miR-7847-3p
- hsa-miR-4716-3p
- hsa-miR-6752-5p
- hsa-let-7a-5p
- hsa-miR-3652
- hsa-miR-143-5p
- hsa-miR-7110-5p
- hsa-let-7f-5p
- hsa-miR-3153
- hsa-miR-1182
- hsa-miR-4278
- hsa-miR-4500
- hsa-let-7i-5p
- hsa-miR-6851-5p
- hsa-miR-744-3p
- hsa-miR-98-5p
- hsa-miR-5698
- hsa-miR-504-3p
- hsa-miR-6501-5p
- hsa-let-7g-5p
- hsa-miR-4276
- hsa-miR-3689d
- hsa-miR-6864-3p
- hsa-let-7e-5p
- hsa-miR-4796-3p
- hsa-miR-4781-3p
- hsa-miR-4524a-3p
- hsa-miR-1304-3p
- hsa-miR-6805-5p
- hsa-miR-4423-5p
- hsa-miR-8055
- hsa-miR-3135b
- hsa-miR-129-5p
- hsa-miR-6794-5p
- hsa-let-7d-5p
- hsa-miR-4430
- hsa-miR-6733-5p
- hsa-let-7b-5p
- hsa-miR-6499-3p
- hsa-miR-204-5p
- hsa-miR-6739-5p
- hsa-miR-4458
- hsa-miR-6732-5p
- hsa-miR-6842-5p
- hsa-let-7c-5p
- hsa-miR-122-5p
- hsa-miR-3672
- hsa-miR-1-3p
- hsa-miR-5693
- hsa-miR-6124
- hsa-miR-6783-5p
- hsa-miR-4668-5p

microRNA set: AP1S1
